Organism: Homo sapiens
Source: DGIdb

Targets (15):
- HSD17B10 (hydroxysteroid 17-beta dehydrogenase 10): DTC
- ALOX15 (arachidonate 15-lipoxygenase): DTC
- CXCL8 (C-X-C motif chemokine ligand 8): DTC
- ALB (albumin): DTC
- CBFB (core-binding factor subunit beta): DTC
- HPGD (15-hydroxyprostaglandin dehydrogenase): DTC
- POLK (DNA polymerase kappa): DTC
- APEX1 (apurinic/apyrimidinic endodeoxyribonuclease 1): DTC
- RECQL (RecQ like helicase): DTC
- ESR1 (estrogen receptor 1): DTC
- RUNX1 (RUNX family transcription factor 1): DTC
- EHMT2 (euchromatic histone lysine methyltransferase 2): DTC
- ALDH1A1 (aldehyde dehydrogenase 1 family member A1): DTC
- VDR (vitamin D receptor): DTC
- NFE2L2 (NFE2 like bZIP transcription factor 2): DTC

Compound: PYROGALLOL
